Set: Orf virus ORF109 EEV glycoprotein
Species: Homo sapiens
Database: Enrichr library Virus-Host PPI P-HIPSTer 2020
Set type: human proteins that interact, or are predicted to interact, with a virus or viral protein
Resource: http://phipster.org/

Genes (24):
AP2A1, CD302, CLEC17A, CLEC4D, CLEC5A, CLEC9A, ELAVL1, ESR1, FCER2, FN1, GRB2, PLA2R1, PSMD4, REG4, SFN, SRC, STAT1, STAT3, YWHAB, YWHAE, YWHAG, YWHAH, YWHAQ, YWHAZ
